Organism: Caenorhabditis elegans
Source: Gene Ontology annotations
Aspect: biological process
Evidence codes: IBA biological aspect of ancestor; IDA direct assay; IEA electronic annotation; IEP expression pattern; IGI genetic interaction; IMP mutant phenotype

Genes annotated directly (36):
- sid-2 (Systemic RNA interference defective protein 2): involved in, IMP PMID:17563372
- smg-5 (PIN domain-containing protein): involved in, IMP PMID:10988072
- Y43F8C.11 (G_PROTEIN_RECEP_F1_2 domain-containing protein): involved in, IEA
- pgp-11 (P-GlycoProtein related): involved in, IMP (occurs in germ line) PMID:16723499
- smg-2 (Regulator of nonsense transcripts 1): involved in, IMP PMID:10988072
- abt-1 (ABC transporter domain-containing protein): involved in, IMP (occurs in germ line) PMID:16723499
- rde-4 (DRBM domain-containing protein): involved in, IMP PMID:10535731
- drh-3 (Helicase ATP-binding domain-containing protein): involved in, IMP PMID:16439208
- eri-1 (3'-5' exonuclease eri-1): involved in, IMP PMID:14961122
- ergo-1 (Piwi domain-containing protein;Piwi-like protein ergo-1): involved in, IMP PMID:17110334; IBA
- mrp-1 (ABC-type glutathione-S-conjugate transporter): involved in, IMP (occurs in germ line) PMID:16723499
- ego-1 (RNA-directed RNA polymerase): involved in, IMP PMID:10704412
- mut-16 (MUTator): involved in, IMP PMID:12906791
- sid-1 (Systemic RNA interference defective protein 1): involved in, IEP PMID:11834782; IMP PMID:11834782; IDA PMID:12970568; IMP PMID:12970568
- nrde-1 (Dynein regulatory complex subunit 7;SWIM-type domain-containing protein): involved in, IMP PMID:21901112
- csr-1 (Piwi domain-containing protein): involved in, IMP PMID:17110334; IBA
- sid-3 (Tyrosine-protein kinase sid-3): involved in, IMP PMID:22912399
- pgp-4 (P-GlycoProtein related): involved in, IMP (occurs in germ line) PMID:16723499
- zfp-1 (Zinc finger protein zfp-1): involved in, IMP PMID:11904378
- mut-14 (RNA helicase): involved in, IGI with smut-1 (occurs in germ line) PMID:24684932
- hrde-1 (Argonaute protein hrde-1): involved in, IMP (occurs in germ line) PMID:22810588; IBA
- wht-1 (ABC transporter ATP-binding protein/permease wht-1): involved in, IMP PMID:16723499; IMP PMID:18245353
- haf-6 (ABC transporter ATP-binding protein;Mitochondrial potassium channel ATP-binding subunit): involved in, IMP PMID:16723499; IGI with mut-7 PMID:17994271; IGI with rde-2 PMID:17994271
- sid-5 (Systemic RNA interference defective protein 5): involved in, IMP PMID:22981770; IEA
- gfl-1 (YEATS domain-containing protein): involved in, IMP PMID:11904378
- drh-1 (Helicase ATP-binding domain-containing protein;RNA helicase): involved in, IMP PMID:12110183
- haf-9 (ABC-type antigen peptide transporter): involved in, IGI with mut-7 PMID:17994271; IGI with rde-2 PMID:17994271
- rde-1 (Piwi domain-containing protein): involved in, IMP PMID:10535731; IMP PMID:11680844; IMP PMID:19151723; IBA
- nrde-4 (ANK_REP_REGION domain-containing protein): involved in, IMP PMID:21901112
- nrde-2 (Nuclear exosome regulator NRDE2): involved in, IMP PMID:21901112
- rde-3 (PAP-associated domain-containing protein): involved in, IMP PMID:10535731; IMP PMID:15723801
- nrde-3 (Nuclear RNAi defective-3 protein): involved in, IMP (occurs in nucleus) PMID:18653886; IMP PMID:21901112; IBA
- rde-2 (CABIT domain-containing protein;SH2 domain-containing protein): involved in, IMP PMID:10535731
- mut-7 (Exonuclease mut-7): involved in, IMP PMID:10535731
- haf-2 (ABC-type antigen peptide transporter): involved in, IMP (occurs in germ line; occurs in obsolete muscle) PMID:16723499
- smg-6 (PIN domain-containing protein;PINc domain-containing protein): involved in, IMP PMID:10988072

Genes annotated directly: involved in, IBA (13):
alg-1 alg-2 alg-3 alg-4 alg-5 ppw-1 ppw-2 sago-1 sago-2 wago-1 wago-10 wago-4 wago-5

Further genes annotated to more specific terms (24):
mir-46, mir-255, mir-77, mir-62, mir-35, mir-788, mir-242, ncbp-1, D1007.20, T09B4.14, mir-86, ccf-1, prg-1, mir-60, mir-254, mir-244, mir-79, ncbp-2, eif-6, tsn-1, mir-251, mir-359, mir-81, mir-53

GO term: regulatory ncRNA-mediated post-transcriptional gene silencing
A posttranscriptional gene silencing pathway in which regulatory RNAs elicit silencing of specific target genes, either by mRNA destabilization or inhibition of translation.
Identifier: GO:0035194
Synonyms: ncRNA-mediated post-transcriptional gene silencing; posttranscriptional gene silencing by RNA; RNA-dependent post-transcriptional gene silencing; RNA-mediated post-transcriptional gene silencing; RNA-mediated posttranscriptional gene silencing
Parent terms: is a post-transcriptional gene silencing; is a regulatory ncRNA-mediated gene silencing
Child terms with annotated genes: miRNA-mediated post-transcriptional gene silencing (25); siRNA-mediated post-transcriptional gene silencing (2); piRNA-mediated gene silencing by mRNA destabilization (1)
